# SHKBP1

Organism: Homo sapiens
Source: Enrichr library BioPlex 2017
Set type: proteins that physically interact with the named protein or belong to its complex
Resource: http://bioplex.hms.harvard.edu/

Genes (14):
- ARIH1 (ariadne RBR E3 ubiquitin protein ligase 1)
- ASPSCR1 (ASPSCR1 tether for SLC2A4, UBX domain containing)
- EPN3 (epsin 3)
- FEM1B (fem-1 homolog B)
- FHL3 (four and a half LIM domains 3)
- GLTP (glycolipid transfer protein)
- KCTD3 (potassium channel tetramerization domain containing 3)
- P4HA2 (prolyl 4-hydroxylase subunit alpha 2)
- PCMT1 (protein-L-isoaspartate (D-aspartate) O-methyltransferase)
- PDZK1 (PDZ domain containing 1)
- TENT5A (terminal nucleotidyltransferase 5A)
- TNFAIP3 (TNF alpha induced protein 3)
- UBE2M (ubiquitin conjugating enzyme E2 M)
- WDR83 (WD repeat domain 83)
